cellular response to zinc ion starvation
Saccharomyces cerevisiae S288C, Gene Ontology annotations

Any process that results in a change in state or activity of a cell (in terms of movement, secretion, enzyme production, gene expression, etc.) as a result of deprivation of zinc ions.

Identifier: GO:0034224
Synonyms: cellular response to zinc ion limitation; cellular response to zinc starvation
Parent terms: is a cellular response to starvation; is a response to zinc ion starvation
Aspect: biological process
Evidence codes: IDA direct assay; IGI genetic interaction; IMP mutant phenotype

Genes annotated directly (5):
- MSN4 (stress-responsive transcriptional activator MSN4): involved in, IGI with MSN2 PMID:19702872
- ZAP1 (Zap1p): involved in, IMP PMID:12095998; IDA PMID:22128164; IMP PMID:9271382; IMP PMID:9786867
- GAT4 (Gat4p): involved in, IDA PMID:10392447
- MSN2 (stress-responsive transcriptional activator MSN2): involved in, IGI with MSN4 PMID:19702872
- ZNG1 (GTP-dependent zinc transferase): involved in, IGI with MAP2 PMID:35584675; IMP PMID:35584675
